Organism: Rattus norvegicus
Source: Rat Genome Database disease ontology annotations
Evidence codes: ISO sequence orthology

Genes annotated directly (1):
- Ash1l (ASH1 like histone lysine methyltransferase): ISO from OMIM; ISO from ClinVar PMID:25741868

Disease: autosomal dominant intellectual developmental disorder 52
An autosomal dominant intellectual developmental disorder that has material basis in heterozygous mutation in the ASH1L gene on chromosome 1q22.
Identifier: DOID:0080231
Synonyms: ASH1L-RELATED CONDITION; ASH1L-RELATED DISORDER; ASH1L-RELATED NEURODEVELOPMENTAL DISORDERS; autosomal dominant mental retardation 52; INTELLECTUAL DISABILITY, AUTOSOMAL DOMINANT 52; MRD52
Parent terms: is a autosomal dominant intellectual developmental disorder
